Organism: Homo sapiens
Source: ChEA3 tissue library, hematopoietic
Content: genes co-expressed with the factor in samples of this tissue

Co-expressed genes (300):
DNM1P31, RP11-132E11.4, ZFYVE19, RP11-451O18.1, TAAR5, TBCAP2, TIMM10B, RP11-147L13.7, SUMO2P14, OR4C13, CRYBG3, RPS15AP16, LIPT2, OR4C9P, ZNF613, RP11-575C1.1, LRCH1, RP11-322L17.1, ARMCX3, PROSER1, GPHRB, H4C15, ZNF736P1Y, CDC27P3, AP000357.4,
CCDC163, C17orf75, NOXA1, CTBP2P7, GPBP1, STAG3L3, MYO5C, TOP2B, DCAF5, AHSA2P, ETNK1, CTBP2P8, PLEKHM3, PIK3AP1, NOXO1, CDC73, TMBIM7P, ARL14EP, AC115115.4, SLC35G3, RNFT2, SAV1, COPB2, H3-4, SNHG33,
ZNF859P, TDH, ZNF814, AC079354.6, GPR22, CLCA3P, CCR10, WNK4, RFC1, SIN3A, ZNF75D, CTC-507E12.1, ASPDH, RP11-206F17.2, CTC-448F2.3, ABC7-42418200C9.1, RP11-147I3.1, VSIG8, ELAC1, RP11-259P15.3, STAG3L1, PSMC1P8, GAPDHP39, RP11-178L8.1, RP11-3D23.1,
ZNF66, RPL30P14, KLK7, CDC27P2, PHF11, ZNF678, SAT1, CCNJP1, PRR9, RPL7P25, RIMS3, SURF2, USPL1, KY, SDR16C5, IL12RB2, PPP1R36, MCFD2P1, ARHGAP32, TBC1D15, TRIM50, LRCH2, SNURF, RP11-166B2.1, CTBP2,
SLC39A10, TRBJ1-4, CDKL1, PRF1, BRAP, ZNF260, RNF43, RP11-5G18.2, RPL7P53, FASLG, AKAP12, NIFKP4, AP3M2, MBNL2, GYPE, RP11-40H19.1, LRIF1, ARHGAP11B, CLIC3, EML4, ST6GALNAC6, RP11-475I24.9, YWHAEP4, DDX47, SLC5A3,
CYCSP49, SH2D1B, KB-1396H2.2, MTCO2P6, BRDTP1, HLA-DRB2, TRBJ1-6, RP11-673E1.3, CNPY4, HNRNPA1P71, POLG, PSMD10P2, CD247, RP3-348I23.3, RP11-680E19.1, OR9Q2, MTCO1P48, ARMC7, PVRIG, ZDHHC20P1, PPM1AP1, HTATSF1, PDPR, INPP5E, RPL31P28,
RALGPS2, PPIL6, CHIAP1, RP1-154J13.2, POF1B, SMPD4P2, ONECUT1, ELMOD2, HMGB3P32, UBXN7, SHLD2P2, MT1XP1, MTX2, RPS3AP46, S1PR5, ARHGAP23P1, KIAA1210, RP11-104G3.2, GADL1, MTHFD2P1, RP5-875O13.6, FPGT-TNNI3K, RP11-486A14.1, NPM1P14, GCM1,
PIBF1, EMX2, NID2, IGLV3-26, GABPB1, METTL16, OR51G2, NAP1L4P3, E2F2, PPIAL4D, RPL15P18, PLXDC1, RP11-24H1.1, AC091493.1, IL2RB, TMEM78, KIR3DL2, PTCHD3P2, RPL30P2, ZAP70, PLEKHF1, RP11-598O8.1, OSBPL9P4, KIR2DL2, KNCN,
RPS11P6, KCNN2, RP11-368M16.5, DCUN1D4, RP11-960H2.2, CENPCP1, SLC22A13, KIR2DS1, NICN1, HNRNPCP3, PARN, SLC20A1P3, FOXN3P1, RP11-31H15.2, CYB561D1, KIAA1586, AC002056.3, ADAMTS7P4, TRPV3, CD99P1, RP11-54P19.1, RP11-21I4.2, RP11-536P16.8, YTHDC2, MEMO1P4,
RP1-154J13.3, RP1-215K18.4, CD160, IGLVVI-25-1, GCNT1P4, RP11-611O2.3, EIF1AD, OR51F5P, KIR2DL3, LYG2, ELSPBP1, NKX1-1, RP11-536P16.4, CGB3, GAS2L1P1, KIR3DL1, GAST, OR2V2, CCT8L2, OR4X1, OR52J2P, OR2H4P, OR51A2, NMNAT1P5, SPRR4,
OR10D1P, YR211F11.2, NEUROD6, CSAG4, AC002069.6, ELOCP2, UBE2MP1, GPR6, PTGDR, RP11-263F14.3, RP11-402P6.3, RP11-402P6.4, CTC-320C6.1, GU182357.5, CH17-118O6.4, KIR2DL1, PMS2P7, RPL5P21, RAB5CP2, IGLL4P, WIPI2, KLHL38, APCS, CELF5, DUXAP6,
LMF1, SPATA8, AC097463.1, SLC25A48, KIR2DS5, ZNF586, RP11-432M8.14, ISG20, MTCO1P6, FAM187B, RFPL4AP1, COX6B1P6, AC105339.1, ANKRA2, MROH2B, SPMAP2, ASS1P7, BCL9P1, TBC1D23, AC018641.7, TRIM72, RP11-445O16.2, EIF4HP2, PRAMEF8, LDHAL6CP

Transcription factor: ZNF80 (zinc finger protein 80)
